Organism: Homo sapiens
Source: Harmonizome dataset DisGeNET Gene-Disease Associations (part 1 of 2)
Set type: disease
Association: gene-disease associations curated from genetic association studies
Measurement: genetic association by data aggregation from genome-wide association and other genetic association studies

Genes (3557):
AADAC, AAGAB, AAMP, AATF, ABCA1, ABCA3, ABCA4, ABCB1, ABCB10, ABCB4, ABCB6, ABCC1, ABCC10, ABCC11, ABCC2, ABCC3, ABCC4, ABCC5, ABCC8, ABCE1, ABCG1, ABCG2, ABI2, ABI3, ABI3BP,
ABL1, ABO, ACACA, ACAD8, ACAT1, ACE, ACE2, ACKR3, ACLY, ACOT7, ACP1, ACP5, ACR, ACSBG1, ACSL1, ACSL3, ACSL4, ACTA2, ACTB, ACTN4, ACTR3, ACTRT1, ACVR1B, ACYP2, ADA,
ADA2, ADAM11, ADAM15, ADAM17, ADAM28, ADAM8, ADAM9, ADAMTS1, ADAMTS12, ADAMTS13, ADAMTS18, ADAMTS5, ADAMTS7, ADAMTS8, ADAR, ADARB1, ADCY1, ADCYAP1, ADCYAP1R1, ADD1, ADGRE2, ADH1B, ADH1C, ADH5, ADIPOQ,
ADIPOR1, ADM, ADORA3, ADRA1A, ADRA2B, ADRB2, ADSS1, AFAP1, AFAP1L1, AFAP1L2, AFP, AGER, AGO1, AGO2, AGR2, AGT, AGTR1, AGTR2, AHNAK, AHR, AHRR, AHSA1, AICDA, AIFM1, AIMP1,
AIMP2, AK2, AK4, AK5, AKAP12, AKAP3, AKAP8, AKR1A1, AKR1B1, AKR1B10, AKR1C1, AKR1C3, AKT1, AKT1S1, AKT2, AKT3, ALB, ALCAM, ALDH1A1, ALDH1A3, ALDH1L1, ALDH2, ALDH3A1, ALDH7A1, ALDOA,
ALG1, ALK, ALKBH1, ALKBH3, ALOX12B, ALOX15, ALOX15B, ALPI, ALPK1, ALPP, ALX4, AMACR, AMFR, AMMECR1, AMOT, AMPD1, AMPH, ANAPC11, ANGPT1, ANGPT2, ANGPTL1, ANGPTL4, ANK1, ANKRD1, ANKRD18A,
ANKRD18B, ANKRD36B, ANLN, ANO1, ANP32B, ANPEP, ANTXR1, ANXA1, ANXA10, ANXA2, ANXA3, ANXA4, ANXA5, AP2A1, AP4B1, APAF1, APC, APCS, APEH, APEX1, APLN, APOA1, APOB, APOBEC3A, APOBEC3A_B,
APOBEC3B, APOBEC3H, APOC3, APOE, APOM, APPBP2, APRT, AQP1, AQP3, AQP5, AQP8, AR, ARAF, AREG, ARF6, ARFGEF3, ARG2, ARHGAP1, ARHGAP10, ARHGAP15, ARHGAP24, ARHGAP25, ARHGAP30, ARHGAP5, ARHGAP6,
ARHGDIB, ARHGEF11, ARHGEF17, ARHGEF19, ARHGEF2, ARHGEF28, ARHGEF5, ARHGEF7, ARL11, ARL4C, ARL6IP1, ARLN, ARMC3, ARMC8, ARMCX3, ARMH1, ARPP21, ARR3, ARRB1, ARSA, ARTN, AS3MT, ASAH1, ASAP3, ASCC2,
ASCL1, ASH1L, ASL, ASNS, ASRGL1, ASS1, ASXL1, ATAD1, ATAT1, ATF1, ATF2, ATF3, ATF4, ATG10, ATG16L1, ATG3, ATG4A, ATG4B, ATG5, ATG7, ATL1, ATM, ATN1, ATOH1, ATOX1,
ATP12A, ATP1A1, ATP2A2, ATP2A3, ATP2C1, ATP4A, ATP6AP2, ATP6V1E1, ATP7B, ATR, ATRNL1, ATXN2, ATXN3, AURKA, AURKB, AVP, AXIN1, AXIN2, AXL, AZGP1, AZIN2, B2M, B3GAT1, B4GALT1, BABAM1,
BACE1, BACH1, BAD, BAG1, BAG6, BAIAP2L2, BAK1, BAMBI, BANF1, BANP, BAP1, BARD1, BATF2, BAX, BAZ1B, BBC3, BCAR1, BCAT1, BCL11B, BCL2, BCL2A1, BCL2L1, BCL2L11, BCL2L12, BCL2L2,
BCL6, BCL9, BCO1, BCR, BDNF, BECN1, BEND4, BHLHE22, BHLHE23, BHLHE40, BHLHE41, BICRA, BID, BIRC2, BIRC3, BIRC5, BIRC7, BLACAT1, BMAL1, BMAL2, BMI1, BMP1, BMP2, BMP4, BMP6,
BMP7, BMS1, BMX, BNC2, BNIP3, BPHL, BPIFA1, BPIFB1, BRAF, BRCA1, BRCA2, BRD2, BRD4, BRD8, BRD9, BRDT, BRF2, BRINP1, BRK1, BRMS1, BRS3, BRSK1, BRSK2, BSG, BST1,
BTBD7, BTG2, BTG3, BTN2A1, BTN3A1, BTRC, BUB1, BUB1B, BZW1, C1D, C1QBP, C2, C2CD5, C5AR1, C5AR2, CA11, CA12, CA8, CA9, CABLES1, CABYR, CACNA2D2, CACUL1, CAD, CADM1,
CALB2, CALCA, CALCR, CALM1, CALM2, CALM3, CALR, CALU, CAMKK1, CAMKK2, CAMP, CAMSAP3, CAND1, CANX, CAP1, CAPNS1, CAPRIN2, CARD10, CARD9, CARM1, CARMIL1, CARTPT, CASP1, CASP10, CASP2,
CASP3, CASP4, CASP5, CASP7, CASP8, CASP9, CASR, CASS4, CASTOR1, CASZ1, CAT, CAV1, CAV2, CAVIN2, CAVIN3, CBFA2T2, CBLIF, CBLL2, CBR1, CBS, CBX4, CBX5, CBX7, CC2D1A, CCBE1,
CCDC106, CCDC116, CCDC54, CCDC6, CCDC8, CCDC85B, CCDC88A, CCK, CCL13, CCL18, CCL19, CCL2, CCL20, CCL21, CCL22, CCL25, CCL27, CCL28, CCL3, CCL4, CCL4L1, CCL4L2, CCL5, CCL7, CCN1,
CCN2, CCN4, CCNA1, CCNB1, CCNB2, CCND1, CCND2, CCND3, CCNG1, CCNG2, CCNH, CCNP, CCNY, CCP110, CCR1, CCR2, CCR3, CCR4, CCR6, CCR7, CCR8, CCRL2, CCT2, CCT4, CCT6A,
CD109, CD14, CD151, CD163, CD164, CD19, CD1D, CD200, CD22, CD24, CD27, CD274, CD276, CD28, CD2AP, CD33, CD34, CD36, CD38, CD40, CD40LG, CD44, CD47, CD55, CD59,
CD68, CD69, CD70, CD74, CD79A, CD80, CD82, CD86, CD9, CD99, CDC16, CDC20, CDC25A, CDC25B, CDC25C, CDC34, CDC42, CDC42EP3, CDC45, CDC6, CDC73, CDCA5, CDCA8, CDCP1, CDH1,
CDH11, CDH13, CDH2, CDH4, CDH5, CDH6, CDK1, CDK12, CDK16, CDK2, CDK20, CDK2AP2, CDK3, CDK4, CDK5, CDK5R1, CDK5R2, CDK6, CDK7, CDKN1A, CDKN1B, CDKN1C, CDKN2A, CDKN2B, CDKN2D,
CDKN3, CDX2, CEACAM3, CEACAM4, CEACAM5, CEACAM6, CEACAM7, CEBPA, CEBPB, CEMP1, CENPU, CENPW, CEP170, CEP43, CEP55, CERS6, CETN1, CFAP100, CFH, CFI, CFL1, CFLAR, CFTR, CGA, CGN,
CHAT, CHCHD5, CHD5, CHEK1, CHEK2, CHFR, CHI3L1, CHKA, CHKB, CHL1, CHM, CHMP4C, CHN1, CHODL, CHPT1, CHRNA1, CHRNA3, CHRNA4, CHRNA5, CHRNA6, CHRNA7, CHRNA9, CHRNB3, CHRNB4, CHST7,
CHUK, CIB1, CIB2, CILK1, CIMIP1, CIP2A, CIRSR, CISD2, CITED4, CIZ1, CKAP4, CKS1B, CLCA2, CLDN1, CLDN12, CLDN16, CLDN18, CLDN2, CLDN3, CLDN4, CLDN5, CLDN6, CLDN7, CLEC2D, CLIC4,
CLOCK, CLPTM1, CLPTM1L, CLSPN, CLU, CLYBL, CMA1, CMTR2, CNGB1, CNN1, CNOT3, CNOT6, CNTN1, COL11A1, COL11A2, COL18A1, COL1A1, COL4A1, COL4A2, COL4A5, COL6A3, COMMD3-BMI1, COMT, COPE, COPS3,
COPS5, CORO1C, COX5A, COX7A1, COX8A, COXFA4L2, CP, CPA4, CPB2, CPD, CPNE1, CPNE3, CPOX, CPQ, CPSF1, CPSF4, CR1, CRABP2, CREB1, CREBBP, CRIPTO3, CRISP2, CRISPLD2, CRK, CRKL,
CRLS1, CRMP1, CROT, CRP, CRTAC1, CRTAP, CRTC1, CRTC2, CRY1, CRY2, CRYAB, CRYBG3, CRYGD, CRYZ, CSE1L, CSF1, CSF1R, CSF2, CSF3, CSH1, CSH2, CSK, CSMD3, CSNK1E, CSNK2A1,
CSNK2A2, CSNK2A3, CSNK2B, CST3, CSTA, CSTB, CSTF2, CT45A1, CT47A1, CT47A10, CT47A11, CT47A12, CT47A2, CT47A3, CT47A4, CT47A5, CT47A6, CT47A7, CT47A8, CT47A9, CT83, CTAG1A, CTAG1B, CTCF, CTCFL,
CTDP1, CTDSPL, CTLA4, CTNNA1, CTNNB1, CTNNBIP1, CTNNBL1, CTNND1, CTNND2, CTSB, CTSD, CTSG, CTSK, CTSL, CTSS, CTTN, CUBN, CUL3, CUL4A, CUL4B, CUL5, CUX1, CX3CL1, CX3CR1, CXADR,
CXCL1, CXCL11, CXCL12, CXCL14, CXCL16, CXCL17, CXCL5, CXCL6, CXCL8, CXCL9, CXCR1, CXCR2, CXCR3, CXCR4, CXCR6, CYB561D2, CYBB, CYGB, CYLD, CYP17A1, CYP19A1, CYP1A1, CYP1A2, CYP1B1, CYP20A1,
CYP21A2, CYP24A1, CYP26A1, CYP27A1, CYP27B1, CYP2A13, CYP2A6, CYP2B6, CYP2C18, CYP2C19, CYP2C9, CYP2D6, CYP2D7, CYP2E1, CYP2F1, CYP3A4, CYP3A5, CYP3A7, CYP3A7-CYP3A51P, CYP4B1, CYP4F3, CYSLTR1, CYTH2, CYTIP, CYTL1,
DAAM1, DAAM2, DAB2, DAB2IP, DACH1, DACT2, DAND5, DAP, DAPK1, DAPK2, DAPK3, DAXX, DBH, DCAF12, DCAF4, DCBLD1, DCC, DCD, DCDC2, DCK, DCLK1, DCN, DCSTAMP, DCTN4, DCTN6,
DDA1, DDB2, DDIAS, DDIT3, DDIT4, DDOST, DDR1, DDR2, DDX3X, DDX43, DDX49, DDX5, DDX53, DDX59, DECR1, DEF6, DEFB1, DEK, DENND11, DENND2D, DENR, DEPDC1, DERL1, DERL2, DESI2,
DGKH, DHCR24, DHDDS, DHDH, DHX33, DHX9, DIABLO, DIAPH3, DICER1, DIO3, DIRAS3, DIXDC1, DKC1, DKK1, DKK2, DKK3, DKK4, DLC1, DLD, DLEU7, DLGAP5, DLK1, DLL1, DLL3, DLL4,
DLX5, DMBT1, DMD, DMP1, DNAH11, DNAI7, DNAJB1, DNAJB4, DNASE1, DNER, DNM1L, DNM2, DNMT1, DNMT3A, DNMT3B, DNTTIP1, DOCK8, DOK2, DOK4, DOK7, DOT1L, DPP4, DPYD, DPYSL2, DPYSL3,
DRD1, DRD2, DRD4, DRG1, DROSHA, DSC2, DSC3, DSG3, DSP, DSPP, DSTN, DTX1, DTYMK, DUOX1, DUOX2, DUOXA1, DUOXA2, DUS2, DUSP1, DUSP2, DUSP22, DUSP4, DUSP5, DUSP6, DUT,
DVL1, DVL3, DYNLRB1, DYRK1A, DYRK1B, E2F1, E2F2, E2F3, E2F8, EBAG9, EBI3, EBNA1BP2, EBP, ECE1, ECH1, ECT2, EDIL3, EDN1, EDNRA, EDNRB, EEF1A1, EEF1A2, EEF1B2, EEF1E1, EEF1G,
EEF2, EEF2K, EFEMP1, EFEMP2, EFNA1, EFNA3, EGF, EGFR, EGLN1, EGLN2, EGLN3, EGR1, EHD1, EI24, EIF2AK3, EIF2B5, EIF3A, EIF3E, EIF3J, EIF4A2, EIF4E, EIF4EBP1, EIF4G1, EIF4G2, EIF5A2,
EIF6, ELANE, ELAVL1, ELAVL2, ELAVL4, ELF3, ELK1, ELK3, ELMO3, ELN, ELOVL6, ELP1, EML4, EMP1, EMP2, EMP3, EMSY, EMX2, ENAH, ENG, ENO1, ENO2, ENO3, ENOX2, ENPP1,
ENPP2, ENTPD1, ENTPD5, EP300, EPAS1, EPB41L3, EPC1, EPCAM, EPHA1, EPHA2, EPHA3, EPHA4, EPHA5, EPHA7, EPHB1, EPHB2, EPHB4, EPHB6, EPHX1, EPHX2, EPO, EPOR, EPS8, ERAS, ERBB2,
ERBB3, ERBB4, ERCC1, ERCC2, ERCC3, ERCC4, ERCC5, ERCC6, EREG, ERF, ERG, ERGIC3, ERLEC1, ERP44, ERRFI1, ERVW-1, ESPL1, ESR1, ESR2, ESRP1, ESRRA, ETAA1, ETFA, ETHE1, ETS1,
ETS2, ETV4, ETV5, EXO1, EXOC1, EXTL3, EYA2, EYA4, EZH2, EZR, F11R, F13A1, F13B, F2R, F2RL1, F2RL3, F3, F9, FABP4, FAIM2, FAM107A, FAM111B, FAM133A, FAM13A, FAM168A,
FAM3B, FAM3C, FANCD2, FAP, FAS, FASLG, FASN, FAT1, FAT4, FBLN2, FBLN5, FBN1, FBN2, FBP1, FBRS, FBXO22, FBXO32, FBXO4, FBXO6, FBXO8, FBXW2, FBXW4, FBXW7, FCGBP, FCN2,
FDFT1, FDXR, FEN1, FER, FERMT1, FES, FEV, FEZ1, FGA, FGF1, FGF10, FGF13, FGF16, FGF18, FGF2, FGF3, FGF9, FGFR1, FGFR2, FGFR3, FGFR4, FGL2, FGR, FHIT, FKBP10,
FKBPL, FLI1, FLNA, FLNB, FLOT2, FLT1, FLT3, FLT4, FMNL2, FMO3, FN1, FN3K, FNDC3A, FOLH1, FOLR1, FOLR2, FOS, FOSB, FOSL1, FOXA1, FOXA2, FOXA3, FOXC1, FOXC2, FOXD1,
FOXD3, FOXD4L5, FOXE1, FOXF1, FOXK1, FOXM1, FOXN2, FOXO1, FOXO3, FOXO6, FOXP1, FOXP3, FOXQ1, FPR1, FPR2, FRAT1, FRK, FRMD3, FRMD5, FRMPD1, FRY, FSCN1, FSD1, FSD1L, FSIP1,
FST, FSTL1, FTHL17, FTO, FUS, FUT1, FUT2, FUT3, FUT4, FUT5, FUT7, FUT8, FUT9, FXYD3, FXYD5, FYN, FZD1, FZD8, G0S2, G3BP1, G6PD, GAB1, GAB2, GABPA, GABRA3,
GABRQ, GAD1, GADD45A, GADD45B, GADD45G, GADL1, GAGE7, GALC, GALK2, GALNS, GALNT3, GAPDH, GAS6, GAS7, GASK1B, GAST, GATA2, GATA3, GATA4, GATA5, GATA6, GATAD2B, GATD3, GBE1, GC,
GCAT, GCHFR, GCK, GCLC, GCLM, GCNT1, GDE1, GDF1, GDF10, GDF15, GDF2, GDI2, GDNF, GEM, GEMIN4, GFER, GFI1, GFM1, GFUS, GGCT, GGT1, GGTLC3, GH1, GHR, GHRH,
GHSR, GINS1, GINS4, GIPC1, GIPC2, GIT2, GJA1, GJB1, GJB2, GJB4, GK5, GKN1, GLB1, GLCE, GLDC, GLI1, GLI2, GLIPR1, GLRX3, GLS, GLUD1, GNAI2, GNL3, GOLGA2, GOLM1,
GOLPH3, GOLT1A, GOPC, GORASP1, GPC3, GPC5, GPI, GPR135, GPR180, GPR19, GPR4, GPR42, GPR78, GPRC5A, GPRC5C, GPRC5D, GPT, GPX1, GPX2, GPX3, GPX4, GRAP2, GRB2, GREB1, GREM1,
GRHL2, GRIA2, GRN, GRP, GRPR, GSDME, GSK3B, GSN, GSPT1, GSS, GSTA1, GSTA2, GSTA4, GSTK1, GSTM1, GSTM2, GSTM3, GSTM4, GSTP1, GSTT1, GTF2H1, GTF2H3, GTF2H4, GTF2IRD1, GTSE1,
GUSB, GYPA, GYPB, GYPE, GZMA, GZMB, H2AC6, H2AX, H3-4, H3C1, H3C10, H3C11, H3C12, H3C2, H3C3, H3C4, H3C6, H3C7, H3C8, H4C1, H4C11, H4C12, H4C13, H4C14, H4C15,
H4C16, H4C2, H4C3, H4C4, H4C5, H4C6, H4C8, H4C9, HADHA, HAL, HAMP, HAP1, HAS2, HAT1, HAVCR1, HAVCR2, HBE1, HBEGF, HBP1, HCFC1R1, HDAC1, HDAC10, HDAC2, HDAC3, HDAC4,
HDAC5, HDAC6, HDAC7, HDAC9, HDGF, HDGFL3, HEBP2, HELLS, HERC4, HERC5, HES1, HES3, HEY1, HGF, HGFAC, HHIP, HHLA2, HIC1, HIF1A, HIPK3, HIVEP1, HJURP, HK1, HK2, HKDC1,
HLA-A, HLA-B, HLA-DOA, HLA-DOB, HLA-DQA1, HLA-DQA2, HLA-DRB1, HLA-DRB4, HLA-G, HLTF, HM13, HMG20B, HMGA1, HMGA2, HMGB1, HMGB2, HMGB3, HMGN5, HMOX1, HNF1B, HNF4A, HNF4G, HNRNPA0, HNRNPA1, HNRNPA2B1,
HNRNPC, HNRNPDL, HNRNPK, HNRNPU, HOOK1, HOPX, HORMAD2, HOXA1, HOXA11, HOXA13, HOXA4, HOXA5, HOXA9, HOXB2, HOXB7, HOXB9, HOXC10, HOXC8, HOXC9, HOXD13, HOXD3, HOXD8, HP, HPD, HPGD,
HPGDS, HPR, HPRT1, HPSE, HRAS, HRG, HS3ST2, HSD11B1L, HSD11B2, HSD17B1, HSD17B6, HSF1, HSF4, HSP90AA1, HSP90AB1, HSP90B1, HSPA12B, HSPA1A, HSPA1B, HSPA1L, HSPA2, HSPA4, HSPA5, HSPA8, HSPA9,
HSPB1, HSPB2, HSPB3, HSPD1, HSPG2, HTATIP2, HTRA3, HUWE1, HYAL2, HYKK, IAPP, ICAM1, ICAM2, ICAM3, ICMT, ID1, ID4, IDH1, IDH2, IDO1, IFI27, IFIT2, IFITM1, IFNA1, IFNA13,
IFNA8, IFNAR1, IFNB1, IFNG, IFNL2, IFNLR1, IFNW1, IFRD1, IGF1, IGF1R, IGF2, IGF2BP1, IGF2BP3, IGF2R, IGFBP1, IGFBP2, IGFBP3, IGFBP4, IGFBP5, IGFBP6, IGFBP7, IGSF1, IGSF10, IKBKB, IKZF1,
IL10, IL12A, IL12B, IL13, IL13RA2, IL15, IL16, IL17A, IL17B, IL17C, IL17D, IL17F, IL17RB, IL18, IL18R1, IL1A, IL1B, IL1RN, IL2, IL21, IL22, IL23R, IL24, IL25, IL27,
IL2RA, IL2RB, IL31, IL31RA, IL32, IL33, IL33R, IL34, IL37, IL4, IL4R, IL5, IL6, IL6R, IL6ST, IL7, IL7R, IL9, IL9R, ILF3, ILK, ILRUN, IMMP1L, IMMT, IMPA1,
IMPACT, ING1, ING2, ING3, ING4, ING5, INO80B, INPP4B, INPP5D, INS-IGF2, INSL4, INSM1, INSR, INSRR, INTS1, INVS, IPO7, IPO8, IQGAP1, IQGAP3, IRAG2, IRAK3, IREB2, IRF1, IRF2,
IRF3, IRF5, IRF6, IRF7, IRF8, IRS1, IRS2, IRS4, ISG15, ISG20, IST1, ISYNA1, ITCH, ITGA11, ITGA2, ITGA5, ITGA7, ITGA9, ITGAM, ITGAV, ITGAX, ITGB1, ITGB3, ITGB4, ITGB6,
ITGB8, ITIH1, ITIH5, ITPKA, ITPKB, ITSN1, JAG1, JAK1, JAK2, JAK3, JARID2, JTB, JUN, JUNB, JUND, KANK1, KARS1, KAT2B, KAT5, KAT8, KATNA1, KCNH1, KCNJ5, KCNK3, KCNQ1,
KCTD11, KDM1A, KDM2A, KDM3A, KDM4A, KDM4B, KDM4C, KDM5B, KDM6A, KDR, KEAP1, KHDRBS1, KHSRP, KIDINS220, KIF13A, KIF14, KIF15, KIF20A, KIF22, KIF23, KIF2A, KIF2C, KIF3A, KIF4A, KIF5B,
KIFBP, KIR2DS1, KIR3DL2, KISS1, KIT, KITLG, KL, KLC4, KLF11, KLF12, KLF17, KLF2, KLF3, KLF4, KLF5, KLF6, KLF8, KLF9, KLHL1, KLHL25, KLK1, KLK11, KLK12, KLK13, KLK2,
KLK3, KLK4, KLK5, KLK7, KLK8, KLKB1, KLRB1, KLRC4-KLRK1, KLRK1, KMT2A, KMT2C, KNG1, KPNA2, KPNA4, KRAS, KRR1, KRT14, KRT17, KRT18, KRT19, KRT20, KRT5, KRT7, KRT8, L1CAM,
LAMB3, LAMC2, LAMTOR2, LAMTOR3, LANCL1, LAPTM4B, LARP1, LARP6, LARS1, LASP1, LATS1, LATS2, LAYN, LCN2, LCP1, LDHA, LDHB, LDLR, LDOC1, LECT2, LEF1, LEP, LEPR, LETM1, LGALS1,
LGALS3, LGALS3BP, LGALS8, LGALS9, LGI3, LGR4, LGSN, LHX6, LIAT1, LIF, LIG1, LIG4, LILRB1, LIMCH1, LIMD1, LIMK1, LIN28A, LIN28B, LINGO2, LIPH, LMLN, LMNA, LMNB1, LMO1, LMO7,
LMTK1, LNPEP, LNPK, LNX1, LOC102723971, LOC102724023, LOC102724560, LOC105375355, LONP1, LOX, LOXL2, LOXL4, LPAR1, LPAR2, LPCAT1, LPIN1, LPL, LPP, LPXN, LRFN2, LRP1, LRP1B, LRPAP1, LRPPRC, LRRC32

Gene set: Carcinoma Of Lung
Link: https://www.disgenet.org/browser/0/1/0/C0684249
